Organism: Saccharomyces cerevisiae S288C
Source: Gene Ontology annotations
Aspect: molecular function
Evidence codes: IBA biological aspect of ancestor; IEA electronic annotation; IMP mutant phenotype; RCA reviewed computational analysis

Genes annotated directly (3):
- CAT2: enables, IMP PMID:8420957; IEA; IBA; RCA (part of carnitine shuttle; has input coenzyme A(4-); has input O-acetyl-L-carnitine; has output (R)-carnitine; has output acetyl-CoA(4-)); 1 more
- YAT2: enables, IMP PMID:11329169; IEA; IBA; RCA (part of carnitine shuttle; occurs in cytosol; has input (R)-carnitine; has input acetyl-CoA(4-); has output coenzyme A(4-))
- YAT1: enables, IEA; IBA; RCA (part of carnitine shuttle; occurs in cytosol; has input acetyl-CoA(4-); has output coenzyme A(4-); has output O-acetyl-L-carnitine)

GO term: carnitine O-acetyltransferase activity
Catalysis of the reaction: acetyl-CoA + carnitine = (R)-O-acetylcarnitine + CoA.
Identifier: GO:0004092
Parent terms: is a carnitine O-acyltransferase activity; is a O-acetyltransferase activity
